microRNA set: GO0006122 mitochondrial electron transport ubiquinol to cytochrome c
Species: Rattus norvegicus
Database: miEAA, miRWalk GO mature

microRNAs (1):
rno-miR-132-3p
